Organism: Danio rerio
Source: FishEnrichr library Phenotype GeneRIF Predicted zscore
Set type: genes predicted for the term from their co-expression with genes already linked to it

Genes (112):
ajuba, akap12b, apela, arf1, arf5, asb11, atp2b1a, aurka, bmp2b, bmp4, bmp7a, bms1, brd2a, ccnd1, cdc25b, cdc6, cdk2, cdkn1bb, cdt1, cfdp1, chd7, cnot8, ctcf, cxcr4a, cyp26a1,
ddx27, ddx39ab, desi2, dhx16, dkc1, dtl, dvl2, elavl1a, esco2, etv4, etv5b, eve1, ezh2, fbl, fgfr1a, foxi1, fzd7b, gar1, gbx1, gdf3, gpc4, gsc, gspt1l, has2, hcfc1a,
hdac1, her1, her5, her7, hes6, id1, kri1, leo1, mapk14a, med27, metap2b, mych, nanog, ncaph, nipblb, nop10, noto, nucleolin, pbx4, pcdh18b, pnn, pnrc2, porcnl, pou5f3, prickle1b,
prim1, prmt6, rac1a, rarab, rbmx, ror2, ruvbl1, ryk, sae1, sall4, sfrp1a, slc43a1a, smad5, smarca4a, smo, snai1a, snu13b, snw1, sox11a, sox11b, sox3, sp1, ssrp1a, stm, tbx16,
tbxta, tdgf1, tp53, ttk, uhrf1, unga, vangl2, vgll4l, vox, vrtn, wdr43, wnt11

Gene set: ventral mesoderm
